# KG-1_cell

Organism: Homo sapiens
Source: Enrichr library Jensen TISSUES
Set type: genes or proteins expressed in a tissue or cell type
Resource: http://tissues.jensenlab.org/

Genes (9):
IL18RAP FOLR2 ZC3H3 SYT11 MESD FOXD4L4 FGFR1OP2 RNF144A ACAP2
